Organism: Homo sapiens
Source: GenCC gene-disease validity submissions

Genes (1):
- UGT1A1 (UDP glucuronosyltransferase family 1 member A1): definitive (autosomal recessive, Ambry Genetics); supportive (autosomal recessive, Orphanet) PMID:16456422 PMID:17098698; strong (autosomal recessive, PanelApp Australia)

Disease: Crigler-Najjar syndrome type 2
Identifier: MONDO:0011725
